Organism: Mus musculus
Source: Rat Genome Database disease ontology annotations
Evidence codes: IAGP association of genotype and phenotype; ISO sequence orthology

Genes annotated directly (12):
- Bmp5 (bone morphogenetic protein 5): IAGP from MouseDO
- Cdc45 (cell division cycle 45): ISO from CTD
- Cdc6 (cell division cycle 6): ISO from CTD PMID:21358632
- Cdt1 (chromatin licensing and DNA replication factor 1): ISO from CTD PMID:21358632; ISO from ClinVar PMID:21358632
- Donson (downstream neighbor of SON): ISO from ClinVar PMID:25741868
- Fgfr2 (fibroblast growth factor receptor 2): ISO from ClinVar PMID:11781872
- Gmnn (geminin): ISO from CTD
- Mcm3 (minichromosome maintenance complex component 3): ISO from ClinVar PMID:25741868
- Mcm7 (minichromosome maintenance complex component 7): ISO from ClinVar PMID:25741868
- Orc1 (origin recognition complex, subunit 1): ISO from ClinVar PMID:21358631; ISO from CTD PMID:21358632
- Orc4 (origin recognition complex, subunit 4): ISO from CTD PMID:21358631
- Orc6 (origin recognition complex, subunit 6): ISO from CTD PMID:21358632

Further genes annotated to more specific terms (3):
Szt2 Mcm5 Gins3

Disease: Meier-Gorlin syndrome
A syndrome that is characterized by bilateral underdevelopment of the external ear, short stature, absent or underdeveloped patellae and severe prenatal and postnatal growth retardation.
Identifier: DOID:0060306
Synonyms: ear, patella, short stature syndrome; EPS; microtia, absent patellae, micrognathia syndrome
Parent terms: is a syndrome; is a Congenital Microtia; is a Micrognathism; is a Growth Disorders
Child terms with annotated genes: Meier-Gorlin syndrome 9 (1); Meier-Gorlin syndrome 10 (1); Meier-Gorlin syndrome 8 (1); Meier-Gorlin syndrome 1 (4); Meier-Gorlin syndrome 2 (1); Meier-Gorlin syndrome 3 (1); Meier-Gorlin syndrome 4 (1); Meier-Gorlin syndrome 5 (1); Meier-Gorlin syndrome 6 (1); Meier-Gorlin syndrome 7 (1)
